syndromic X-linked intellectual disability Pilorge type
Danio rerio, Alliance of Genome Resources disease annotations

A syndromic X-linked intellectual disability characterized by global developmental delay with variably impaired intellectual development, speech delay, and behavioral abnormalities including autism spectrum disorder that has material basis in heterozygous or hemizygous mutation in the GLRA2 gene on chromosome Xp22.

Identifier: DOID:0070422
Synonyms: MRXSP; syndromic X-linked intellectual developmental disorder, Pilorge type
Parent terms: is a syndromic X-linked intellectual disability
Evidence codes: IEA electronic annotation

Associated genes (1):
- glra2 (glycine receptor, alpha 2): implicated via orthology, IEA based on GLRA2 (Hsa)
